GO term: ceramide phosphoethanolamine synthase activity
Species: Arabidopsis thaliana
Database: Gene Ontology annotations
Description: Catalysis of the reaction: an N-acyl-sphingoid base + CDP-ethanolamine = an N-acyl-sphingoid 1-phosphoethanolamine + CMP + H+.
Identifier: GO:0002950
Parent terms: is a phosphotransferase activity, for other substituted phosphate groups
Aspect: molecular function
Evidence codes: IDA direct assay

Genes annotated directly (1):
- LAG1 (TRAM, LAG1 and CLN8 (TLC) lipid-sensing domain containing protein): enables, IDA PMID:26635357
